Regulator (lncRNA or gene): OGFRP1 (opioid growth factor receptor pseudogene 1)
Species: Homo sapiens
Database: LncTarD

Positively regulated targets (2):
- LYPD3 (LY6/PLAUR domain containing 3): Non-small cell lung cancer, ceRNA(miR-124-3p), cell proliferation(+);cell invasion(+);cell migration(+);apoptosis process(-); PMID 30274775
- SIRT1 (sirtuin 1): Endometrial cancer, ceRNA(miR-124-3p), cell migration(+);cell invasion(+);apoptosis process(-);cell viability(+);tumor growth(+);cell metastasis(+);PI3K/AKT/GSK3beta signaling pathway(+); PMID 31131636
